ERMN
Homo sapiens, miEAA, miRTarBase mature

microRNAs (2):
- hsa-miR-1-3p
- hsa-miR-10a-5p
